# decreased H4-K20 dimethylation during vegetative growth

Organism: Schizosaccharomyces pombe
Source: PomBase single-locus phenotype annotations

A cellular process phenotype observed in the vegetative growth phase of the life cycle in which dimethylation of lysine at position 20 of histone H4 occurs to a lower extent than normal.

Genes whose perturbation gives this phenotype (1):
- pdp1 (PWWP domain protein Pdp1): pdp1-K104D,R105D (amino_acid_mutation, Not assayed or wild type, Western blot assay) PMID:22150589

Further genes annotated to more specific terms (1):
tor1

Identifier: FYPO:0005028
Synonyms: decreased H4K20me2 during vegetative growth; decreased histone H4-K20 dimethylation during vegetative growth; decreased histone lysine H4-K20 dimethylation during vegetative growth; reduced histone H4-K20 dimethylation during vegetative growth
Parent terms: is a abnormal histone H4-K20 methylation during vegetative growth
Child terms with annotated genes: decreased histone H4-K20 dimethylation at subtelomeric heterochromatin during vegetative growth (1)
